Gene set: sensory perception of sound (GO:0007605)
Species: Danio rerio
Database: FishEnrichr library GO Biological Process 2018
Set type: genes annotated to a Gene Ontology biological process

Genes (28):
adcy1b, slc26a2, cdkn1bb, si:ch73-23l24, ush1c, pcdh15a, tmc2b, pdzd7a, col11a2, atp2b1a, cdkn1ba, whrnb, cdh23, tmc2a, lrp5, ripor2, slc44a1a, cacna1da, chm, tmem132e, trpn1, otogl, pdzd7b, whrna, tmprss3a,
dcdc2b, tmie, clrn1
